# Sertraline hydrochloride

Organism: Homo sapiens
Source: DSigDB
Evidence: ChEMBL activity

Targets (2):
- TP53 (tumor protein p53): Potency 12589.3 nM; Potency 25118.9 nM
- CYP3A4 (cytochrome P450 family 3 subfamily A member 4): Potency 10000.0 nM
